# Sondheimer syndrome

Organism: Homo sapiens
Source: Enrichr library Rare Diseases AutoRIF Gene Lists
Set type: genes associated with a disease
Resource: https://amp.pharm.mssm.edu/geneshot/

Genes (11):
- LRPPRC (leucine rich pentatricopeptide repeat containing)
- F2 (coagulation factor II, thrombin)
- EGFR (epidermal growth factor receptor)
- AP3B2 (adaptor related protein complex 3 subunit beta 2)
- FBXL4 (F-box and leucine rich repeat protein 4)
- AP3D1 (adaptor related protein complex 3 subunit delta 1)
- OTC (ornithine transcarbamylase)
- ITCH (itchy E3 ubiquitin protein ligase)
- PIP (prolactin induced protein)
- EGF (epidermal growth factor)
- AP3B1 (adaptor related protein complex 3 subunit beta 1)
